Gene list: Alcohol-Related Disorders
Species: Homo sapiens
Database: Harmonizome dataset HuGE Navigator Gene-Phenotype Associations
Set type: phenotype
Association: gene-phenotype associations by automated GWAS curation
Measurement: genetic association by text-mining

Genes (53):
TPH2 GABRG2 DRD2 KIAA0040 MIR196A2 ZNF699 TTC12 MIR146A CHRNA4 OPRD1 COMT HTR4 KCNB2 PDYN ALDH2 DRD3 HTR1B GRIN1 DDC PKNOX2 SLC6A4 GSTT1 HTR2C ANKK1 NDST4
GSTM1 DTWD2 GOLM2 CYP1A1 DRD1 CCKAR MAOA HTR2A THSD7B CHRNB2 SEMA5A SLC6A3 CYP2D6 OPRK1 ADH4 APOE EGF SGO1 ADH1C CHRNB4 OPRM1 NRDC ADH1B ALK TFAP2B
CHRNA5 TPH1 CHRNA3
